# mmu-miR-98-5p

Organism: Mus musculus
Source: RegNetwork

Targets (935):
1600012H06Rik 4930480E11Rik 4933409K07Rik 5031439G07Rik 5430421N21Rik 9930012K11Rik Aak1 Abcb9 Abcc10 Abcc5 Abcg1 Abi3 Abl2 Acer2 Acot11 Acta1 Actl6a Actr2 Acvr1b Acvr1c Acvr2a Adamts12 Adamts15 Adamts5 Adamts8
Adh4 Adipor2 Adrb1 Adrb2 Adrb3 Aen Agap1 Ago4 Ahctf1 AI464131 AI846148 Akap6 Aknad1 Aldh6a1 Amer3 Ammecr1l Amot Angptl2 Ankfy1 Ankrd49 Ankrd52 Ap1s1 Ap2s1 Apba1 Apbb3
Aqp4 Ar Arhgap12 Arhgap17 Arhgap20 Arhgap28 Arhgef15 Arid1b Arid3a Arid3b Arid3c Arl4d Arl5a Armc8 Arpp19 Arrdc4 Asap1 Atg16l1 Atg4b Atosb Atp2a2 Atp2b3 Atp2b4 Atp8b4 Atxn1l
Atxn7l3b AU019823 AW549877 B3galt1 B3gat1 B3gat3 B3gnt1 Bach1 Bahd1 Banf2 BC024659 Bcap29 Bckdk Bcl2l1 Bcl7a Bcl7c Begain Best2 Bin3 Blmh Bloc1s6 Bltp3a Braf Brca1 Brd3
Brwd1 Bsn Btbd3 Btbd9 Btg2 Bzw1 Bzw2 Cacfd1 Cacna1d Cacna1e Cacnb4 Cadm2 Calm1 Calu Camk2n1 Cap1 Cask Caskin1 Casp3 Cbx2 Cbx5 Ccdc25 Ccdc60 Ccnd1 Ccnd2
Ccnj Ccny Ccnyl1 Ccr7 Cd164 Cd200r1 Cd276 Cdc25a Cdc34 Cdv3 Ceacam14 Cecr2 Celf2 Cemip2 Cep120 Cep135 Cep164 Cercam Cgnl1 Chd4 Chd9 Chp1 Chrd Clasp2 Cldn12
Clp1 Cnnm4 Cnot2 Cntrl Coil Col14a1 Col15a1 Col1a2 Col24a1 Col27a1 Col4a1 Col4a2 Col4a5 Col5a2 Cpa4 Cpd Cpeb2 Cpeb3 Cpm Cpsf4 Crb3 Crct1 Crem Crk Crtam
Crtap Cry2 Csnk1d Csnk2a1 Csrnp2 Ctdspl2 Ctns Cyb561d1 Cyp46a1 Dab1 Dagla Dapk1 Dcaf1 Dcaf15 Dcun1d2 Dcun1d3 Dcx Ddi2 Ddn Ddx19a Ddx19b Defb12 Dhx57 Diaph2 Dkk3
Dlc1 Dlgap1 Dlgap4 Dlst Dmd Dmp1 Dmrtc2 Dnaja2 Dnajb12 Dnajb9 Dnajc1 Dnase1l2 Dock3 Dot1l Dpf2 Dpp3 Dpp4 Dst Dtx2 Dtx4 Dusp1 Dusp16 Dusp22 Dusp4 Dusp7
Dusp9 Duxbl Dyrk1a Dzip1 E2f2 E2f5 E2f6 Eda Edem3 Edn1 Eea1 Efhd2 Egln2 Eif1b Eif4g2 Eif5b Elovl4 Elp1 Enpep Entpd7 Entrep2 Eogt Epb41l1 Epha4 Epha7
Ercc6 Ergic1 Ero1a Espl1 Esr2 Esrrb Etnk1 Etnk2 Ezh2 F13a1 Fabp3 Fam135a Fam184b Fam43a Farp1 Fas Fasl Fate1 Faxc Fbxl12 Fbxl14 Fbxo30 Fbxo32 Fcsk Fgd6
Fgf4 Fgf5 Fhip2b Fig4 Fign Fkbp15 Fndc3a Fndc3b Fnip1 Fnip2 Foxp2 Fras1 Frem2 Frmd4b Frmd5 Frs2 Fubp1 Gabpa Gabra6 Gabrb2 Gale Galnt1 Galnt2 Gapt Gas7
Gatm Gcnt4 Gdap2 Gdf6 Gdpd1 Get3 Gga3 Ghr Gipc1 Gk Glipr1l2 Gm773 Gm904 Gnal Gng5 Gnptab Gns Golga7 Golt1b Gpat4 Gpatch2 Gpatch3 Gpcpd1 Gpr137 Gpr156
Gpr157 Gpr45 Gprc5c Gpx7 Gramd1c Greb1 Greb1l Grid2ip Grik2 Grin2b Grpel2 Gtf2i Gxylt1 Habp4 Hand1 Hap1 Has2 Hdgfl3 Hdlbp Hectd2 Hecw1 Hic1 Hic2 Hif1an Hif3a
Hk2 Hlf Hmcn1 Hmga1 Hmga1b Hmga2 Hnf4g Homer2 Hook1 Hoxa1 Hoxc9 Hoxd1 Hsd3b2 Hspb2 Htr4 Iars1 Idnk Igdcc3 Igdcc4 Igf1 Igf1r Igf2bp1 Igf2bp2 Igf2bp3 Iglon5
Igsf1 Igsf9 Iigp1 Ikbke Ikzf2 Il10 Il12a Il13 Il1a Il36rn Il6 Impg2 Inhbc Ino80d Inpp5a Insr Ints2 Ints6l Iqcb1 Iqgap2 Isl1 Itgb3 Katnbl1 Kcnc1 Kcnc2
Kcnc3 Kcnc4 Kcnk18 Kctd17 Kctd21 Kdm3a Khsrp Kif21b Kif23 Kif2a Kif2b Klf12 Klf14 Klf8 Klhdc8b Klhl13 Klhl23 Klhl24 Klhl31 Klhl6 Klhl9 Klk10 Klkb1 Kmt2e Kremen1
Lalba Lbh Lbr Lcor Lcorl Leprotl1 Letmd1 Lgals1 Lgr4 Lhx9 Limd1 Limd2 Limk2 Lin28a Lin28b Lingo1 Liph Lmx1a Lonrf3 Loricrin Loxl3 Lpgat1 Lratd2 Lrfn4 Lrig1
Lrig2 Lrig3 Lrrc20 Lrrc58 Lsm11 Ltn1 Luc7l3 Lyset Lyzl4 Macrod2 Mad2l2 Mamstr Map3k1 Map3k3 Map4k3 Map4k4 Mapk6 Mapk9 Marveld2 Masp1 Matcap1 Mbtd1 Mbtps2 Mdfi Mecp2
Med8 Meis3 Mex3a Mga Mgat4a Mgll Mia2 Mief1 Mif4gd Mindy2 Mll2 Mllt10 Mmp11 Mnt Mob4 Ms4a13 Msi2 Msr1 Mtpn Mxd1 Myc Mycbp Mycl Mycn Myo1f
Myrip Naa30 Nap1l1 Napepld Nat8l Nceh1 Ncoa3 Ndst1 Ndst2 Ndst3 Nedd4l Nefm Nek3 Nemp1 Neo1 Nfia Nfxl1 Ngf Ngly1 Nid2 Nipal4 Nkap Nkd1 Nkiras2 Nlk
Nme4 Nme6 Nod2 Nol4l Nova1 Npepl1 Nphp3 Nr6a1 Nrarp Nras Nrbp1 Nrk Nrp2 Nrtn Nsd1 Nsmce2 Ntn1 Numbl Nxt2 Ocrl Odz2 Olr1 Onecut2 Onecut3 Osmr
Otof P4ha2 Pak1 Pald1 Palm3 Panx2 Pappa Pard6b Parl Pax3 Pax9 Pbx1 Pbx2 Pbx3 Pcdh19 Pcdh20 Pcnx3 Pcyt1b Pdgfb Pdpk1 Penk Pex6 Pgm2l1 Pgrmc1 Phf8
Piga Pik3ip1 Pitpnm3 Pla2g15 Plagl2 Pld3 Pld5 Plekhg6 Plekhh1 Plekho1 Plpp5 Plpp6 Plxna4 Plxnc1 Plxnd1 Pnkd Poglut1 Pogz Poli Polr3d Ppargc1a Ppargc1b Ppm1f Ppme1 Ppp1r16b
Ppp2r1b Ppp2r2a Ppt2 Pptc7 Prb1b Prdm1 Prdm2 Prkab2 Prkar2b Prlr Prmt2ip Prpf38b Prr14l Prr18 Prrg3 Prrx1 Prss22 Prtg Psd3 Psme4 Psors1c2 Ptprd Ptprr Ptpru Pxdn
Pygo2 Qars1 Rab11fip1 Rab11fip4 Rab14 Rab15 Rab3gap2 Rab40c Rab6b Rab8b Rabl3 Ralb Rasgrp1 Rasl10b Rb1 Rbbp7 Rbfox1 Rbfox2 Rbm38 Rbpj Rcc2 Rcn1 Rdh10 Rdx Reep1
Rfx6 Rgs16 Rgs8 Rgs9bp Rictor Riok3 Rnf170 Rnf20 Rnf207 Rnf38 Rnf44 Rnf5 Rnf7 Ro60 Robo2 Rorc Rp1 Rpusd3 Rragd Rrm2 Rrp12 Rspo2 Rtca Rtl3 Rufy3
Runx1t1 Sack1g Sall3 Sall4 Samtor Sbk1 Sbno1 Scd2 Scn11a Scn5a Scn8a Scyl3 Sdk1 Sec14l1 Sec16b Sec24c Sema4c Sema4f Sema4g Senp2 Serpina3c Serpinc1 Setmar Sfmbt1 Sh2b3
Siglec1 Sigmar1 Siral2 Skida1 Skil Slamf6 Slc10a6 Slc10a7 Slc12a9 Slc16a14 Slc16a9 Slc20a1 Slc22a23 Slc25a18 Slc25a24 Slc25a27 Slc26a3 Slc2a12 Slc2a3 Slc30a1 Slc30a4 Slc31a1 Slc31a2 Slc33a1 Slc35c1
Slc35d2 Slc38a9 Slc4a4 Slc4a7 Slc4a8 Slc5a6 Slc5a9 Slc60a1 Slc6a1 Slc6a15 Slc6a5 Slc7a14 Slc8a2 Slc8b1 Slc9a9 Slco5a1 Slf2 Slitrk5 Smarca1 Smarcad1 Smarcc1 Smim3 Smyd4 Snap23 Snx16
Snx30 Soat2 Socs1 Son Sowaha Sox13 Sp8 Spata2 Speg Spred3 Spryd4 Sptbn4 Srebf2 Srek1 Srgap3 Ssh1 St6gal1 St8sia1 Stab2 Stard3nl Stat3 Stimate Stk39 Stk40 Stox2
Strada Strbp Stx17 Stx3 Stxbp5 Styk1 Sub1 Surf4 Swt1 Syncrip Syt1 Syt11 Syt7 Tab2 Taf5 Taf9b Taok1 Tarbp2 Tbkbp1 Tbx5 Tceal1 Tcf21 Tcf4 Tcta Tead3
Tead4 Tecpr2 Tent2 Tet2 Tet3 Tgds Tgfbr1 Tgfbr3 Thbs1 Thoc1 Thoc2 Thrsp Tia1 Timm17b Tlnrd1 Tmc7 Tmed5 Tmem107 Tmem121b Tmem167 Tmem198b Tmem41a Tmem65 Tmod2 Tmpo
Tmprss11f Tmprss2 Tnfaip3 Tnfaip8l3 Tnfrsf1b Tnfrsf25 Tnik Tob2 Tomm20l Tor1aip2 Tpp1 Trabd Trappc1 Trhde Trib1 Trib2 Trim33 Trim41 Trim6 Trim67 Trim71 Trmt11 Trp53 Trpc7 Trpm6
Tsc1 Tsc22d2 Tsen34 Tspan13 Tspan18 Tspan2 Tspan5 Ttc14 Ttll4 Tusc2 Tut4 Txlna Txlng Ubn2 Ugcg Uggt1 Uhrf2 Ulk2 Unc5a Usp12 Usp21 Usp24 Usp32 Usp38 Usp47
Usp49 Uspl1 Utrn Vash2 Vav3 Vcf1 Vps26b Vsnl1 Vstm5 Wasl Wdr37 Wnt1 Wnt9a Wnt9b Xirp1 Xk Xkr8 Xpo7 Xpot Yod1 Ypel2 Ythdf3 Zbtb10 Zbtb16 Zbtb26
Zbtb39 Zbtb5 Zc3h3 Zc3hav1l Zcchc3 Zdhhc21 Zfp2 Zfp248 Zfp275 Zfp280b Zfp282 Zfp300 Zfp322a Zfp341 Zfp354a Zfp354b Zfp362 Zfp462 Zfp473 Zfp512b Zfp516 Zfp583 Zfp644 Zfp689 Zfp697
Zfp710 Zfp740 Zfyve16 Zfyve26 Zmat4 Zmpste24 Znrf3 Zscan12 Zswim4 Zswim5
